Gene set: Polydactyly
Species: Homo sapiens
Database: Harmonizome dataset ClinVar Gene-Phenotype Associations 2025
Link: http://www.omim.org/entry/PS213300
Set type: phenotype
Association: gene-phenotype associations by crowd-sourced curation
Measurement: genetic association by literature curation

Genes (10):
ATP6V1B1, BBS12, BRCA2, CC2D2A, CIBAR1, GLI1, GLI3, KIAA0825, MKS1, TULP1
